# GNMT

Organism: Sus scrofa
Source: miEAA, miRTarBase mature

microRNAs (3):
- ssc-miR-150
- ssc-miR-181d-5p
- ssc-miR-296-3p
